TEAD2 (TEA domain transcription factor 2)
Homo sapiens, DoRothEA

Confidence scale: A (highest, curated) to E (lowest, predicted from motifs or co-expression)

Confidence C, positive mode of regulation (30):
- MAP1S (microtubule associated protein 1S)
- DHRSX (dehydrogenase/reductase X-linked)
- ST3GAL2 (ST3 beta-galactoside alpha-2,3-sialyltransferase 2)
- LSM10 (LSM10, U7 small nuclear RNA associated)
- CYBRD1 (cytochrome b reductase 1)
- ATP6V1A (ATPase H+ transporting V1 subunit A)
- TBC1D25 (TBC1 domain family member 25)
- CTDSP2 (CTD small phosphatase 2)
- SNRPC (small nuclear ribonucleoprotein polypeptide C)
- DNAJB5 (DnaJ heat shock protein family (Hsp40) member B5)
- VPS37B (VPS37B subunit of ESCRT-I)
- TRIP6 (thyroid hormone receptor interactor 6)
- MYL12A (myosin light chain 12A)
- DTNBP1 (dystrobrevin binding protein 1)
- ASAP3 (ArfGAP with SH3 domain, ankyrin repeat and PH domain 3)
- LAMB2 (laminin subunit beta 2)
- PLEKHA4 (pleckstrin homology domain containing A4)
- DLGAP4 (DLG associated protein 4)
- RIN3 (Ras and Rab interactor 3)
- AJUBA (ajuba LIM protein)
- TRAF4 (TNF receptor associated factor 4)
- ATP8B2 (ATPase phospholipid transporting 8B2)
- JMJD1C (jumonji domain containing 1C)
- GALNT2 (polypeptide N-acetylgalactosaminyltransferase 2)
- CFI (complement factor I)
- RHBDF1 (rhomboid 5 homolog 1)
- CCND2 (cyclin D2)
- MPZ (myelin protein zero)
- FAM89A (family with sequence similarity 89 member A)
- SPEG (striated muscle enriched protein kinase)
